# superpathway of cholesterol biosynthesis

Organism: Homo sapiens
Source: Biocyc, Enrichment Map gene sets

Genes (24):
- TM7SF2 (transmembrane 7 superfamily member 2)
- ACAT2 (acetyl-CoA acetyltransferase 2)
- FDFT1 (farnesyl-diphosphate farnesyltransferase 1)
- SQLE (squalene epoxidase)
- DHCR7 (7-dehydrocholesterol reductase)
- SC5D (sterol-C5-desaturase)
- PMVK (phosphomevalonate kinase)
- DHCR24 (24-dehydrocholesterol reductase)
- EBP (EBP cholestenol delta-isomerase)
- IDI2 (isopentenyl-diphosphate delta isomerase 2)
- HMGCR (3-hydroxy-3-methylglutaryl-CoA reductase)
- MVD (mevalonate diphosphate decarboxylase)
- LSS (lanosterol synthase)
- HSD17B7 (hydroxysteroid 17-beta dehydrogenase 7)
- GGPS1 (geranylgeranyl diphosphate synthase 1)
- HMGCS2 (3-hydroxy-3-methylglutaryl-CoA synthase 2)
- LBR (lamin B receptor)
- KCNH7 (potassium voltage-gated channel subfamily H member 7)
- MVK (mevalonate kinase)
- FDPS (farnesyl diphosphate synthase)
- NSDHL (NAD(P) dependent 3-beta-hydroxysteroid dehydrogenase NSDHL)
- HMGCS1 (3-hydroxy-3-methylglutaryl-CoA synthase 1)
- IDI1 (isopentenyl-diphosphate delta isomerase 1)
- ACAT1 (acetyl-CoA acetyltransferase 1)

Identifier: PWY66-5
